Organism: Rattus norvegicus
Source: Alliance of Genome Resources disease annotations
Evidence codes: IEA electronic annotation

Associated genes (1):
- Rnaseh1 (ribonuclease H1): implicated via orthology, IEA based on RNASEH1 (Hsa)

Disease: autosomal recessive progressive external ophthalmoplegia with mitochondrial DNA deletions 2
A chronic progressive external ophthalmoplegia characterized by adult onset of progressive external ophthalmoplegia, exercise intolerance, muscle weakness, and signs and symptoms of spinocerebellar ataxia that has material basis in homozygous or compound heterozygous mutation in the RNASEH1 gene on chromosome 2p25.3.
Identifier: DOID:0111515
Synonyms: adult-onset chronic progressive external ophthalmoplegia with mitochondrial myopathy; adult-onset CPEO with mitochondrial myopathy; autosomal recessive progressive external ophthalmoplegia 2; PEOB2; RNASEH1-RELATED CONDITION
Parent terms: is a Progressive External Ophthalmoplegia with Mitochondrial DNA Deletions, Autosomal Recessive
